# NSC-83217

Organism: Homo sapiens
Source: DGIdb

Targets (5):
- HPGD (15-hydroxyprostaglandin dehydrogenase): DTC
- CYP1A2 (cytochrome P450 family 1 subfamily A member 2): DTC
- ALDH1A1 (aldehyde dehydrogenase 1 family member A1): DTC
- CYP2C19 (cytochrome P450 family 2 subfamily C member 19): DTC
- CYP2C9 (cytochrome P450 family 2 subfamily C member 9): DTC
